# Azoospermia

Organism: Homo sapiens
Source: miEAA, HMDD precursor

microRNAs (22):
- hsa-mir-371a
- hsa-mir-92a-2
- hsa-mir-18a
- hsa-mir-539
- hsa-mir-520d
- hsa-mir-372
- hsa-mir-19b-1
- hsa-mir-373
- hsa-mir-17
- hsa-mir-141
- hsa-mir-7-3
- hsa-mir-188
- hsa-mir-92a-1
- hsa-mir-302a
- hsa-mir-19a
- hsa-mir-383
- hsa-mir-491
- hsa-mir-7-2
- hsa-mir-7-1
- hsa-mir-429
- hsa-mir-19b-2
- hsa-mir-20a
